# DRGX (dorsal root ganglia homeobox)

Organism: Homo sapiens
Source: ChEA3 tissue library, innate immunity
Content: genes co-expressed with the factor in samples of this tissue

Co-expressed genes (300):
TRH CALCA HCRTR1 RPL39P5 MTND5P12 PADI2 RP11-107F6.4 CD5 PADI1 ERCC6 XPO6P1 CALCRL AP000936.1 RP13-128O4.3 FIGLA TCTN3 FOXD4L3 TBL1X LINC03040 IL6STP1 RTP5 HLA-DOA KCNE5 RP11-247I13.3 CTA-85E5.6
MAP3K14 ATP5MC1P1 HLA-DQA1 CARD17P AL365273.1 EEF1E1-BLOC1S5 GAL3ST2 CRLF2 SBK2 DAPP1 GLTPD2 CST7 MTCYBP18 ENTR1P1 CNN2P4 OXSR1 GOLGA8H CFP CHST2 XYLT1 CFAP144P2 TGM5 GOLGA8K RP11-346C16.4 RPL36AP15
REPS2 KRT8P38 IL36R ENHO MALT1 HLA-DQB1 PDE2A GNA12 CCR12P AC234582.2 GPR55 AD000091.3 EEF1A1P1 NRARP H3P16 ASNSP1 NBPF26 HIVEP1 PLEKHG2 ARL4C CNPPD1 JOSD1 RP11-146B14.1 SIPA1L1 AC015688.3
PRMT2IP RP11-613H2.3 REV3L BTN2A2 AC091654.7 CD83 CTD-2576F9.1 HLA-DPB1 LIPN CXCL16 PRDM11 AL034550.1 RPS2P48 RP11-162P23.2 ENTPD7 HLA-DRA CYRIA AB019441.29 MED12 RP11-251G23.2 ETV3 CASP1 TBC1D3K RP11-40A7.2 ZMIZ2
RPL23AP69 RP4-743O11.1 WNT8B GJA3 PKD1P5 JARID2 EDEM1 AC079776.4 TES CHAC1 BMP6 DSG2 AC013444.1 NR4A3 WDR33 P2RY10 FCN2 RP11-432N13.2 LORICRIN SPATA32 CFAP73 TNNT2 CYP1A1 ADAM8 CD74
TBC1D10A CD101 ENTPD1 BTBD7 NDEL1 PRPS1P2 PHLPP1 CYTH1 BMF FMNL1 NACA3P RNF103-CHMP3 ASNSP4 RP11-3B12.4 SMAD3 ENO1P1 IL1R2 OXT HTR7 ZBTB5 HLA-DRB1 ATXN7L3 PADI6 ZBTB46 EMD
GPR183 RUBCN MYBPC3 MAML1 CHST7 GPR33 ZNF469 AKAP13 FCER1A TPT1P6 CSF2RA C17orf107 OR2AL1P BMS1P15 RP5-1028K7.3 NEU4 BEGAIN KRT18P20 CCR7 AKNA HIC1 TAMALIN DAMA-236L13.20 ZSWIM4 SERPINB9
RAPGEF1 IL18RAP ZMYND15 HLA-DPA1 CIITA SERPINB1 RAB9A AC010240.2 CASR RP11-382B18.6 RPL37P6 AC006449.1 AC006449.2 HLA-DRB3 ZNF516 ETV6 KCNN1 LAD1 EEF1A1P6 KDM2B CYTIP HLA-L LINGO3 MAN2A2 SATB1
GPR15 CHRNE PTENP1 PPCDC IMPDH1P10 PPIAP9 DGKE SH2B3 GPAT3 ZC3H4 OTUD4P1 RASSF3 PDE4A LANCL2 IL2RG ZFP36 SINHCAFP1 GMEB1 BCL2L13 TPT1P5 NLRP3 CUL1 RPS4XP22 ACOT9 SEC14L1P1
RFTN1 HAVCR1 TVP23A ATF4 NFKB1 KLF13 RP13-228J13.8 INO80 FNBP1 RP11-466J24.1 AC008984.5 CXCR4 CCSER1 SLC39A12 TTLL4 CSRNP1 RP11-465B22.3 CYLD SMIM35 UNC93B2 LPXN MSLN OXCT2P1 NDE1 TRIM39
MAFF RASSF5 NIBAN1 MPZL2 UBE2R2 CTD-2545G14.7 TAB2 IL18R1 RAI1 SIRAL2 BHLHE40 PRAMEF19 ASNS ZC3H7A CAPN2 AC008280.1 TTYH2 BRD1 CHMP1B RPS15P5 RPL4P6 UPK3A RASAL1 C17orf67 EYA4
SYTL3 RP13-228J13.6 RALGAPA2 SYN1 RPS11 CFAP46 CD177P1 PITPNM1 URGCP-MRPS24 ZDHHC18 TBC1D8 CD55 RPL10AP2 MTMR11 WDR1 RP11-762I7.5 BTN2A3P CYCSP52 CNN2 SUN5 FOXD4L1 EEF1A1P37 BTG1 PLD2 EDARADD
